Gene set: MP_ABNORMAL_FOLLICULAR_DENDRITIC_CELL_MORPHOLOGY
Species: Mus musculus
Database: MSigDB 2026.2.Mm, Mammalian Phenotype Ontology
Description: any structural anomaly of a cell with extensive dendritic processes found in the B cell areas (primary follicles and germinal centers) of lymphoid tissue; follicular dendritic cells have Fc receptors and C3b receptors, and hold antigen in the form of immune complexes on their surfaces for long periods and can present antigen to B cells during an immune response
Exact source: MP:0008196

Members (11):
Tnfrsf1a, Dock8, Map3k14, Pcsk1, Tnf, Ltb, Ighm, Cxcr5, Cxcl13, Ltbr, Bcl3
